Organism: Homo sapiens
Source: Enrichr library BioPlex 2017
Set type: proteins that physically interact with the named protein or belong to its complex
Resource: http://bioplex.hms.harvard.edu/

Genes (14):
KCNG4, UCP2, DDX31, ZNF491, EPSTI1, RHOBTB1, KIR2DS2, FRMD1, RCAN1, NPB, GTF2B, RCAN2, TNFRSF19, TSFM

Gene set: CST2
